Organism: Mus musculus
Source: Gene Ontology annotations
Aspect: biological process
Evidence codes: IMP mutant phenotype; ISO sequence orthology

Genes annotated directly (2):
- Col14a1 (collagen, type XIV, alpha 1): acts upstream of or within, IMP (regulates cell growth involved in cardiac muscle cell development) PMID:22906538
- Dyrk1a (dual-specificity tyrosine phosphorylation regulated kinase 1a): involved in, ISO

Further genes annotated to more specific terms (34):
Adrb1, Akap1, Akap6, Cav3, Ccn4, Ctdp1, Ddx39b, Edn1, Ep300, Fdps, Foxp1, G6pd2, G6pdx, Gsk3a, Hamp, Hamp2, Igf1, Mtor, Nr3c1, Pak1, Parp2, Pi16, Pin1, Pin1rt1, Ppara,
Rbm10, Rgs2, Rgs4, Sirt1, Slc25a4, Tomm70a, Trip10, Yy1, Zfp418

GO term: regulation of cell growth involved in cardiac muscle cell development
Any process that modulates the rate, frequency, or extent of the growth of a cardiac muscle cell, where growth contributes to the progression of the cell over time from its initial formation to its mature state.
Identifier: GO:0061050
Parent terms: is a regulation of cell growth; is a regulation of cardiac muscle tissue growth
Regulates: regulates cell growth involved in cardiac muscle cell development
Child terms with annotated genes: positive regulation of cell growth involved in cardiac muscle cell development (18); negative regulation of cell growth involved in cardiac muscle cell development (16)
